Relations of Homo sapiens SOCS3 in curated interaction databases, through Pathway Commons

SOCS3 interacts with ABL1 (BioGRID) [PMID 22787435, 30236924]; ACADVL (BioGRID) [PMID 22093833]; AMBRA1 (IntAct/BioGRID) [PMID 28514442, 30166453, 33961781]; APP (BioGRID) [PMID 21832049]; AR (IntAct/BioGRID) [PMID 24728074]; ARAF (BIND) [PMID 12620389]; BCL10 (HPRD) [PMID 15213237]; BIK (BioGRID) [PMID 21988832]; BLK (IntAct/BioGRID) [PMID 32296183]; CAVIN1 (BioGRID) [PMID 32548823]; CNOT7 (BioGRID) [PMID 36112698]; CSF1R (BioGRID/HPRD) [PMID 12133942]; CSF3R (HPRD) [PMID 12133942]; CSN3 (BioGRID) [PMID 33911869]; CSNK1E (HPRD) [PMID 15070676]; CUEDC2 (BioGRID) [PMID 22084247]; CUL4B (BioGRID) [PMID 33961781]; CUL5 (IntAct/BioGRID) [PMID 15601820, 17135358, 24438103, 30166453]; CXCR4 (BioGRID/HPRD) [PMID 12163560]; DAB1 (BioGRID) [PMID 17974915]; DDA1 (BioGRID) [PMID 33961781]; EGFR (IntAct/BioGRID/HPRD) [PMID 12070153, 24658140, 25402006, 31980649]; ELAVL1 (BioGRID) [PMID 23686487]; ELOB (IntAct/BioGRID/HPRD) [PMID 10051596, 15601820, 16007195, 17135358, 30166453, 33961781]; ELOC (IntAct/BioGRID/HPRD) [PMID 10051596, 12783885, 15601820, 17135358, 22084247, 30166453 and 1 more].
SOCS3 interacts with EPOR (IntAct/BioGRID/HPRD) [PMID 10882725, 12027890]; ERBB2 (BioGRID) [PMID 22973453]; ERBB3 (BioGRID) [PMID 22973453]; ERBB4 (BioGRID) [PMID 22973453]; ETV6 (BioGRID) [PMID 11314018]; FGFR3 (BioGRID) [PMID 16410555]; GAB1 (IntAct/BioGRID) [PMID 24728074]; GFRA1 (IntAct/BioGRID) [PMID 21988832]; GHR (BioGRID/HPRD) [PMID 10585430]; HIVEP1 (BioGRID) [PMID 21988832]; IGF1R (BIND/BioGRID/HPRD) [PMID 11071852]; IL12RB2 (IntAct/BioGRID) [PMID 14559241]; IL2RB (BioGRID/HPRD) [PMID 10373548]; IL6ST (BioGRID/HPRD) [PMID 10777583, 12403768, 24438103, 32548823]; INSR (BioGRID/HPRD) [PMID 12560330, 15514089]; IRF7 (BioGRID) [PMID 29712772]; IRS1 (BioGRID/HPRD) [PMID 12228220, 15514089]; IRS2 (BioGRID/HPRD) [PMID 15514089]; JAK1 (BioGRID/HPRD) [PMID 10373548, 10707961, 10950967, 19638576]; JAK2 (IntAct/BioGRID/HPRD) [PMID 9344848, 10421843, 10514492, 10882725, 11314018, 14517242 and 7 more]; JAK3 (BioGRID/HPRD) [PMID 10373548, 15385932]; KIAA1958 (IntAct/BioGRID) [PMID 25416956, 32296183]; KIT (IntAct/BioGRID) [PMID 24728074]; LCK (BioGRID) [PMID 21234523]; LEPR (BioGRID/HPRD) [PMID 11018044, 21239736].
SOCS3 interacts with LMO4 (BioGRID) [PMID 15677447]; MAP1S (IntAct/BioGRID) [PMID 19027008]; MAP3K5 (BioGRID) [PMID 16407264]; MAP3K7 (BioGRID) [PMID 16543409]; MAPK11 (IntAct/BioGRID) [PMID 21900206]; MAPK6 (IntAct/BioGRID) [PMID 21900206]; MAPK8IP1 (BioGRID) [PMID 18055217]; MET (IntAct/BioGRID) [PMID 24728074]; MEX3C (BioGRID) [PMID 36112698]; NFATC2 (BioGRID) [PMID 11970967]; NFKB1 (BioGRID) [PMID 21451109]; NFKBIA (BioGRID) [PMID 21451109]; NME4 (BioGRID) [PMID 21988832]; NONO (BioGRID) [PMID 18952062]; PDPK1 (IntAct/BioGRID) [PMID 21900206]; PIN1 (IntAct/BioGRID/HPRD) [PMID 16169070]; PKM (IntAct) [PMID 24606918]; PLS1 (BioGRID) [PMID 33961781]; PPP3CB (HPRD) [PMID 11970967]; PRLR (BioGRID/HPRD) [PMID 11713228]; PTK2 (BioGRID) [PMID 14517242, 16007195, 18031698, 25416956]; PTK2B (BioGRID) [PMID 9344848, 18507841]; PTK6 (BioGRID) [PMID 22547065]; PTPN11 (BioGRID/HPRD) [PMID 10777583, 12403768, 17138568]; RASA1 (IntAct/BioGRID/HPRD) [PMID 11331873].
SOCS3 interacts with RBMX (BioGRID) [PMID 21988832]; RCAN1 (BioGRID) [PMID 11970967]; REL (BioGRID) [PMID 21451109]; RELA (BioGRID) [PMID 21451109, 30766526]; RGP1 (IntAct/BioGRID) [PMID 28514442, 33961781]; RNF31 (BioGRID) [PMID 21988832]; RNF7 (IntAct/BioGRID) [PMID 15601820, 24438103]; RPL7A (BioGRID) [PMID 21988832]; SH2D2A (IntAct/BioGRID) [PMID 25814554]; SHBG (BIND) [PMID 15862967]; SIGLEC7 (BioGRID) [PMID 17138568]; SNAI1 (IntAct) [PMID 25203322]; SOCS2 (BioGRID/HPRD) [PMID 16199887]; STAT3 (BioGRID) [PMID 31748929]; TBK1 (BioGRID) [PMID 25939384]; TES (BioGRID) [PMID 21988832]; TFDP1 (BioGRID) [PMID 18687693]; TFR2 (BioGRID) [PMID 21988832]; TNFSF10 (BioGRID) [PMID 21308719]; TOP3B (BioGRID) [PMID 35748872]; TRAF6 (BioGRID) [PMID 16543409, 26633718]; TRDN (IntAct/BioGRID) [PMID 25814554]; TXK (IntAct/BioGRID) [PMID 32296183]; TXNDC11 (BioGRID) [PMID 21988832]; VHL (BioGRID) [PMID 21685897].
SOCS3 interacts with YES1 (IntAct/BioGRID) [PMID 25416956, 32296183]; YWHAQ (IntAct/BioGRID) [PMID 25814554].
SOCS3 is in a complex with IL6ST (CORUM) [PMID 15541651, 15677447]; JAK1 (CORUM) [PMID 15677447]; LMO4 (CORUM) [PMID 15677447]; PTPN11 (CORUM) [PMID 15677447].